Rod photoreceptors cells, Retina
Homo sapiens, singleCellBase

Subtypes: Rods
Papers: A single-cell transcriptome atlas of the adult Human retina
Tissue: Retina

Markers, PMID 31436334 (3):
PDE6A, CNGA1, RHO
